Organism: Homo sapiens
Source: Probes & Drugs

Targets (7):
- ALDH1A1 (aldehyde dehydrogenase 1 family member A1): biochemical pActivity 4.85
- ALDOA (aldolase, fructose-bisphosphate A): biochemical pActivity 4.3
- FBXO3 (F-box protein 3): biochemical pActivity 5.7
- KDM4E (lysine demethylase 4E): biochemical pActivity 4.65
- LMNA (lamin A/C): biochemical pActivity 4.75
- MAPT (microtubule associated protein tau): biochemical pActivity 4.9
- TGR: biochemical pActivity 4.8

Compound: PD226605
